Ap1b1
Mus musculus, miEAA, NPInter mature

microRNAs (8):
mmu-miR-1982-3p, mmu-miR-6240, mmu-miR-1a-3p, mmu-miR-484, mmu-miR-96-5p, mmu-miR-615-3p, mmu-miR-674-3p, mmu-miR-1952
